Organism: Bos taurus
Source: Gene Ontology annotations
Aspect: biological process
Evidence codes: IEA electronic annotation; IMP mutant phenotype

Genes annotated directly (1):
- GRK2 (G protein-coupled receptor kinase 2): involved in, IMP PMID:7761854; IEA

Further genes annotated to more specific terms (1):
- ZC3H12A (zinc finger CCCH-type containing 12A)

GO term: negative regulation of striated muscle contraction
Any process that stops, prevents, or reduces the frequency, rate or extent of striated muscle contraction.
Identifier: GO:0045988
Synonyms: down regulation of striated muscle contraction; down-regulation of striated muscle contraction; downregulation of striated muscle contraction
Parent terms: is a regulation of striated muscle contraction; is a negative regulation of muscle contraction
Regulates: negatively regulates striated muscle contraction
Child terms with annotated genes: negative regulation of cardiac muscle contraction (1)
